microRNA set: hemoglobin biosynthetic process (GO:0042541)
Species: Homo sapiens
Database: miEAA, GO Annotations indirect mature

microRNAs (54):
- hsa-miR-223-5p
- hsa-miR-548ap-3p
- hsa-miR-548d-5p
- hsa-miR-559
- hsa-miR-548ar-5p
- hsa-miR-5688
- hsa-miR-6514-3p
- hsa-miR-26b-5p
- hsa-miR-218-5p
- hsa-miR-423-3p
- hsa-miR-548ap-5p
- hsa-miR-3065-5p
- hsa-miR-548t-3p
- hsa-miR-548b-5p
- hsa-miR-548ae-5p
- hsa-miR-484
- hsa-miR-548h-5p
- hsa-miR-548bb-5p
- hsa-miR-548ad-5p
- hsa-miR-3973
- hsa-miR-548ay-5p
- hsa-miR-3121-3p
- hsa-miR-574-5p
- hsa-miR-548j-5p
- hsa-miR-548i
- hsa-miR-548a-5p
- hsa-miR-548aa
- hsa-miR-4789-5p
- hsa-miR-548c-5p
- hsa-miR-548y
- hsa-miR-548bb-3p
- hsa-miR-495-3p
- hsa-miR-548au-5p
- hsa-miR-31-3p
- hsa-miR-6867-5p
- hsa-miR-548as-5p
- hsa-miR-548ac
- hsa-miR-548am-5p
- hsa-miR-548o-5p
- hsa-miR-548ak
- hsa-miR-10b-5p
- hsa-miR-548w
- hsa-miR-4728-3p
- hsa-miR-548aq-5p
- hsa-miR-6768-5p
- hsa-miR-6811-3p
- hsa-miR-548d-3p
- hsa-miR-8075
- hsa-miR-148b-3p
- hsa-miR-548z
- hsa-miR-214-5p
- hsa-miR-548h-3p
- hsa-miR-548ab
- hsa-miR-675-3p
